muscle cell differentiation
Rattus norvegicus, Gene Ontology annotations

The process in which a relatively unspecialized cell acquires specialized features of a muscle cell.

Identifier: GO:0042692
Parent terms: is a cell differentiation; part of muscle structure development
Child terms with annotated genes: muscle cell fate commitment (12); smooth muscle cell differentiation (50); striated muscle cell differentiation (267); muscle cell development (209)
Aspect: biological process
Further genes annotated only to more specific terms: 322
Evidence codes: IBA biological aspect of ancestor; IEA electronic annotation; IEP expression pattern; ISO sequence orthology; ISS sequence or structural similarity; TAS traceable author statement

Genes annotated directly (8):
- Dmd (dystrophin): involved in, IEP PMID:19903098; IEA
- Dusp29 (dual specificity phosphatase 29): involved in, ISS; ISO
- Fbxo40 (F-box protein 40): involved in, IEA; ISO
- Glmn (glomulin, FKBP associated protein): involved in, IEA; ISO
- Ifrd1 (interferon-related developmental regulator 1): acts upstream of or within, ISO | involved in, TAS PMID:9722946
- Ninj1 (ninjurin 1): involved in, ISS; ISO
- Sema4c (semaphorin 4C): involved in, IEA; ISO
- Speg (striated muscle enriched protein kinase): involved in, IEP PMID:8663449; IBA; IEA

Genes annotated directly: acts upstream of or within, ISO (9):
Asf1a, Bin1, Fkrp, Hira, Myocd, Qki, Smarcd3, Sox6, Svil

Genes annotated directly: involved in, ISO (7):
- Myog (myogenin)
- Znhit1 (zinc finger, HIT-type containing 1)
- Rora (RAR-related orphan receptor A)
- Syne1 (spectrin repeat containing nuclear envelope protein 1)
- Hdgfl2 (HDGF like 2)
- Dpf3 (double PHD fingers 3)
- Myod1 (myogenic differentiation 1)
